# NFATC2IP

Organism: Homo sapiens
Source: Harmonizome dataset Pathway Commons Protein-Protein Interactions
Set type: interacting protein
Association: protein-protein associations from low-throughput or high-throughput protein-protein interaction data
Measurement: association by data aggregation

nuclear factor of activated T-cells, cytoplasmic, calcineurin-dependent 2 interacting protein.  (NCBI Entrez Gene Database, 84901)

Genes (321):
TBL2, EIF2S3, RPS12, SF3B3, RFC1, SUB1, ZNF787, DRG1, RPL26L1, RPL23A, AUH, PRRC2A, HNRNPA3, LSM1, PCBP1, HNRNPU, LYZ, TSLIG2, IGF2BP2, ADD1, RBM15, HSPA1B, ATIC, RPS17, CPSF6,
LSM2, MSH2, HSPA9, EPRS1, SNRPD1, RTCB, SRSF6, MARS1, DDX54, CAPRIN1, RRP12, POLR1C, RPL5, TRA2B, H4C6, HNRNPR, DECR1, LIG3, HNRNPF, HNRNPA2B1, HNRNPLL, RBM39, PDF, CDC5L, MAP4,
MARCKSL1, RBM19, NPLOC4, DDX5, RPS18, EMG1, PBXIP1, SRP14, EPB41L2, TFAM, USP7, TIA1, RSL1D1, ACLY, HNRNPA1, DDX42, SNRPA1, SUPT5H, HSPA8, CPSF1, POLD1, RPS28, RPL23, UBAP2L, TRAF6,
LDHA, EXOSC6, RPS29, U2AF1, ILF2, MOGS, EIF2S1, SFPQ, POLR2E, TAF15, PEG10, DDX1, EXOSC4, HNRNPK, HKDC1, ZDHHC17, SNRNP200, TUBB, SRSF11, HNRNPL, CHCHD1, G3BP2, SLIRP, SNRPD2, RBM14,
ILF3, EIF3A, RBM27, SERBP1, SRSF3, RPS27, RARS1, G3BP1, DARS1, SNRPD3, FN1, PES1, SREK1, STRAP, CTNND1, RPS6, NUCLEOLIN, USP39, HNRNPA0, PTBP1, POLR2H, TRAF1, PRPF31, KARS1, NOP9,
RPS7, GEMIN5, U2AF2, KHSRP, PEG3, RPL31, NAA38, DAZAP1, BYSL, POLRMT, ELAVL1, NSUN2, RPS3A, CSDE1, FUS, TRIM25, XRCC5, RBM12, ASPH, H1-0, EHHADH, MICU1, SRRT, DDX3X, API5,
RPS4Y2, ERI1, DDX6, TSLIG3A, RPS26, FEN1, EIF4H, HMGB1, SYNCRIP, UBC, XRN2, EIF3F, LSM6, NMT1, HNRNPDL, CPSF7, DTYMK, SRSF7, PLK1, DKC1, BATF3, RPS8, GTF2I, SART1, POLR3A,
RPS24, SDAD1, DNAJC9, SND1, RNF4, RPL24, HNRNPAB, RBM42, ADD3, EIF4G1, NOA1, TMEM214, HNRNPH1, SNRPB2, ZC3H15, XRCC6, HNRNPD, SRP9, TSLIG3B, H1-4, EIF2S2, DHX9, LUC7L, RPS13, MTREX,
HDLBP, SMARCC1, RPL8, TRMT61A, DDX18, SPATS2L, PCBP2, TRMT6, RPS3, THRAP3, PARP1, SRSF5, RBMX, KHDRBS1, PUF60, RPL26, A1CF, DPY30, RPL35, RPS2, SGPL1, RPS11, DDX21, PRPF19, MPHOSPH10,
RPS25, H3-3A, GAR1, NOLC1, RPL38, TRAF3, TRMT112, RPL17, SF3A3, TRAF2, LRPPRC, LSM14B, RTRAF, DDX17, DUS3L, NELFB, IK, ASF1A, HMGB3, NONO, SF3B1, FASTKD2, ALYREF, AIMP1, NUDT21,
BUD23, PUS7, DBR1, DIS3, HEXIM2, NFATC2, DDX3Y, SUMO2, RPS15A, IGF2BP1, LRRC59, RNMT, RPL36A, AIMP2, EFTUD2, ZRANB2, LUC7L2, TRAF5, EIF4B, PPP1CA, RFC4, EWSR1, GTF2B, PSPC1, MCM5,
ZC3H4, RPP30, SSB, RPS10, USP10, NXF1, YTHDF2, PABPN1, FBL, DHX15, MARCKS, RECQL, FUBP1, KPNB1, LSM7, C19orf53, EML4, MSH6, BCLAF1, SRSF2, PRKDC, NOB1, PECR, CPSF2, HMGB2,
COBLL1, GUF1, POP5, GTF2E2, TFPI, HNRNPH3, IGF2BP3, FXR1, RPS14, QARS, RPS4X, LSM14A, HEXIM1, LSM3, LAD1, RPS23, TRIM28, MCM3, RPL3, RPL22, SMU1

Link: http://www.ncbi.nlm.nih.gov/gene/84901
